GO term: nuclear transport
Species: Caenorhabditis elegans
Database: Gene Ontology annotations
Description: The directed movement of substances into, out of, or within the nucleus.
Identifier: GO:0051169
Synonyms: nucleus transport
Parent terms: is a intracellular transport
Child terms with annotated genes: nucleocytoplasmic transport (82)
Aspect: biological process
Evidence codes: IC inferred by curator; IEA electronic annotation

Genes annotated directly (3):
- npp-20 (Protein SEC13 homolog): involved in, IC PMID:12937276
- Y69A2AR.16 (Exportin-4): involved in, IEA
- xpo-7 (Exportin-7): involved in, IEA

Further genes annotated to more specific terms (79):
- aly-2 (Chromatin target of PRMT1 protein C-terminal domain-containing protein)
- hel-1 (Spliceosome RNA helicase DDX39B homolog)
- ima-3 (Importin subunit alpha-3)
- ddx-19 (RNA helicase)
- npp-13 (Nuclear pore protein)
- npp-11 (Nsp1_C domain-containing protein)
- npp-5 (Nuclear pore complex protein 5)
- imb-3 (Importin N-terminal domain-containing protein)
- thoc-7 (THO complex subunit 7 homolog)
- npp-8 (Nucleoporin Nup133/Nup155-like C-terminal domain-containing protein;Nucleoporin Nup133/Nup155-like N-terminal domain-containing protein;Nucleoporin_N domain-containing protein)
- xpo-2 (Exportin-2;Exportin-2 C-terminal domain-containing protein)
- imb-2 (Importin N-terminal domain-containing protein)
- thoc-2 (THO complex subunit 2)
- daf-2 (Insulin-like receptor subunit beta;Protein kinase domain-containing protein;receptor protein-tyrosine kinase)
- npp-4 (Nucleoporin p58/p45)
- mcm-3AP (PCI domain-containing protein)
- T16G12.6 (Exportin-T)
- npp-3 (Nuclear Pore complex Protein)
- npp-1 (Nucleoporin Nup54 alpha-helical domain-containing protein)
- nxf-1 (Nuclear RNA export factor 1)
- aly-3 (Chromatin target of PRMT1 protein C-terminal domain-containing protein)
- ima-2 (Importin subunit alpha-2)
- npp-21 (TPR_MLP1_2 domain-containing protein)
- par-5 (14-3-3 domain-containing protein;14-3-3-like protein 1)
- npp-16 (Nuclear pore complex protein npp-16)
- imb-1 (Importin N-terminal domain-containing protein)
- C27F2.10 (PCI domain-containing protein 2 homolog)
- npp-19 (Nucleoporin NUP35)
- daf-28 (uncharacterized protein)
- ran-2 (Ran GTPase-activating protein 2)
- xpo-3 (Exportin-T)
- aly-1 (Chromatin target of PRMT1 protein C-terminal domain-containing protein)
- akir-1 (Akirin)
- Y53G8AR.6 (SAP domain-containing protein)
- npp-14 (Nuclear pore complex protein 14)
- C02B10.4 (RRM domain-containing protein)
- rae-1 (mRNA export factor rae-1)
- C53H9.2 (Large subunit GTPase 1 homolog)
- ncbp-2 (Nuclear cap-binding protein subunit 2)
- dss-1 (putative 26S proteasome complex subunit dss-1)
- T01C3.2 (Transcription and mRNA export factor ENY2)
- npp-6 (NUP160 middle TPR domain-containing protein)
- daf-18 (Phosphatidylinositol 3,4,5-trisphosphate 3-phosphatase and dual-specificity protein phosphatase daf-18)
- eif-6 (Eukaryotic translation initiation factor 6)
- npp-7 (RanBP2-type domain-containing protein)
- thoc-1 (Death domain-containing protein)
- Y75B8A.6 (CXXC-type domain-containing protein)
- hsp-90 (Heat shock protein 90)
- nxf-2 (Nuclear RNA export factor 2)
- npp-15 (Nuclear pore complex protein 15)
- ZK792.5 (Nucleolar protein 9)
- dkf-2 (Serine/threonine-protein kinase dkf-2)
- nxt-1 (NTF2-related export protein)
- T25G3.3 (60S ribosomal export protein NMD3)
- ima-1 (Importin subunit alpha-1)
- F53B2.5 (Importin subunit alpha)
- C37C3.12 (Pituitary tumor-transforming gene 1 protein-interacting protein)
- C27F2.4 (Methyltransferase BUD23)
- T23D8.3 (Protein LTV1 homolog)
- npp-2 (Nuclear pore complex protein Nup85)
- pgl-1 (Guanyl-specific ribonuclease pgl-1)
- pro-3 (Protein SDA1 homolog)
- tag-115 (SAC3/GANP/THP3 conserved domain-containing protein)
- xpo-1 (Exportin-1 C-terminal domain-containing protein;Importin N-terminal domain-containing protein)
- ran-1 (GTP-binding nuclear protein ran-1)
- ran-4 (putative nuclear transport factor 2)
- thoc-5 (THO complex subunit 5)
- tsr-1 (Xpo1 domain-containing protein)
- F13B12.1 (IWS1-like protein)
- npp-10 (Nuclear pore complex protein Nup98)
- npp-9 (Nuclear Pore complex Protein)
- ran-5 (RanBD1 domain-containing protein)
- ubql-1 (Ubiquilin)
- F23F1.5 (Snurportin-1)
- Y71H2B.2 (Phosphorylated adapter RNA export protein)
- ncbp-1 (Nuclear cap-binding protein subunit 1)
- nrde-3 (Nuclear RNAi defective-3 protein)
- F42A6.6 (Hikeshi-like N-terminal domain-containing protein;Hikeshi-like domain-containing protein)
- thoc-3 (WD_REPEATS_REGION domain-containing protein)
